# infertility

Organism: Saccharomyces cerevisiae S288C
Source: Alliance of Genome Resources disease annotations
Evidence codes: IEA electronic annotation; ISS sequence or structural similarity

A reduced or absent capacity to reproduce.

Associated genes (9):
- TUB3 (alpha-tubulin TUB3): implicated via orthology, IEA based on TUBA1C (Hsa), TUBA4A (Hsa)
- TEL1 (DNA-binding protein kinase TEL1): implicated via orthology, IEA based on Atm (Rno)
- TUB1 (alpha-tubulin TUB1): implicated via orthology, IEA based on TUBA1C (Hsa), TUBA4A (Hsa)
- HSP82 (Hsp90 family chaperone HSP82): implicated via orthology, IEA based on HSP90AB1 (Hsa)
- PCH2 (Pch2p): implicated, ISS based on TRIP13 (Hsa) PMID:40702521
- CDC23 (anaphase promoting complex subunit CDC23): implicated via orthology, IEA based on Cdc23 (Mmu)
- PAB1 (polyadenylate-binding protein): implicated via orthology, IEA based on PABPC1L (Hsa)
- KAR2 (Hsp70 family ATPase KAR2): implicated via orthology, IEA based on HSPA5 (Hsa)
- HSC82 (Hsp90 family chaperone HSC82): implicated via orthology, IEA based on HSP90AB1 (Hsa)

Further genes annotated to more specific terms (42):
- ACT1 (actin)
- ATG4 (cysteine protease ATG4)
- BDF1 (chromatin-binding protein BDF1)
- BDF2 (Bdf2p)
- CAP1 (Cap1p)
- CDC10 (septin CDC10)
- CDC3 (septin CDC3)
- CDC34 (SCF E2 ubiquitin-protein ligase catalytic subunit CDC34)
- CKA1 (casein kinase 2 catalytic subunit CKA1)
- CKA2 (casein kinase 2 catalytic subunit CKA2)
- CSE4 (centromeric DNA-binding histone H3-like protein CSE4)
- CST9 (SUMO ligase CST9)
- DBP1 (putative DEAD-box ATP-dependent RNA helicase DBP1)
- DED1 (DEAD-box ATP-dependent RNA helicase DED1)
- DMC1 (recombinase DMC1)
- HAT2 (Hat2p)
- INO1 (inositol-3-phosphate synthase INO1)
- IPL1 (aurora kinase)
- IRR1 (cohesin subunit IRR1)
- LEA1 (U2 snRNP complex subunit LEA1)
- MET12 (methylenetetrahydrofolate reductase (NAD(P)H) MET12)
- MET13 (methylenetetrahydrofolate reductase (NAD(P)H) MET13)
- MPH1 (3'-5' DNA helicase)
- MSH4 (MutS family protein MSH4)
- MSH5 (MutS family protein MSH5)
- NPL3 (mRNA-binding protein NPL3)
- PDA1 (pyruvate dehydrogenase (acetyl-transferring) subunit E1 alpha)
- PKP1 (protein kinase PKP1)
- PKP2 (protein kinase PKP2)
- PLC1 (phosphatidylinositol phospholipase C)
- POP2 (CCR4-NOT core DEDD family RNase subunit POP2)
- PPH3 (phosphoprotein phosphatase PP4 catalytic subunit PPH3)
- PTP2 (tyrosine protein phosphatase PTP2)
- RAD10 (DNA repair protein RAD10)
- RED1 (Red1p)
- REH1 (Reh1p)
- REI1 (Rei1p)
- RPL10 (60S ribosomal protein uL16 RPL10)
- SPO22 (Spo22p)
- TAF4 (Taf4p)
- TAF7 (TATA-binding protein-associated factor TAF7)
- YIP1 (transporter YIP1)

Identifier: DOID:5223
Synonyms: male and female infertility; reproductive sterility; sterility; sub-fertility; subfertility
Parent terms: is a female reproductive system disease; is a male reproductive system disease
Child terms with annotated genes: male infertility (42)
